N6-methyladenosine-containing RNA reader activity
Danio rerio, Gene Ontology annotations

A protein adaptor that recognizes and binds an RNA molecule modified by N6-methyladenosine (m6A), a modification present at internal sites of mRNAs and some non-coding RNAs.

Identifier: GO:1990247
Parent terms: is a protein-RNA adaptor activity
Aspect: molecular function
Evidence codes: IBA biological aspect of ancestor; IDA direct assay; ISS sequence or structural similarity

Genes annotated directly (3):
- ythdf2 (YTH N6-methyladenosine RNA binding protein F2): enables, IDA PMID:28192787; IDA PMID:28869969; IBA
- igf2bp3 (insulin like growth factor 2 mRNA binding protein 3): enables, ISS
- igf2bp1 (insulin like growth factor 2 mRNA binding protein 1): enables, ISS
